# clathrin coat disassembly

Organism: Gallus gallus
Source: Gene Ontology annotations
Aspect: biological process
Evidence codes: IBA biological aspect of ancestor; IDA direct assay; IEA electronic annotation

The disaggregation of a clathrin coat into its constituent components; results in stripping or removing the clathrin coat from clathrin-coated vesicles (CCV) before fusing with their targets. CVVs transport cargo from plasma membrane and trans-Golgi to the endosomal system.

Genes annotated directly (2):
- GAK (cyclin G associated kinase): involved in, IBA; IEA
- HSPA8 (heat shock protein family A (Hsp70) member 8): involved in, IDA PMID:8524399; IBA; IEA

Further genes annotated to more specific terms (1):
DNAJC6

Identifier: GO:0072318
Synonyms: clathrin-coat disassembly; clathrin-coat uncoating; clathrin-coated vesicle uncoating
Parent terms: is a vesicle uncoating; part of clathrin-dependent endocytosis
Child terms with annotated genes: synaptic vesicle uncoating (1)
